Disease: Eczema
Species: Rattus norvegicus
Database: Rat Genome Database disease ontology annotations
Description: A pruritic papulovesicular dermatitis occurring as a reaction to many endogenous and exogenous agents (Dorland, 27th ed).
Identifier: DOID:9007356
Synonyms: Eczemas; Eczematous Dermatitides; Eczematous Dermatitis
Parent terms: is a contact dermatitis
Evidence codes: ISO sequence orthology

Genes annotated directly (18):
- Cd14 (CD14 molecule): ISO from CTD PMID:19759553
- Cd80 (Cd80 molecule): ISO PMID:22192168
- Chd8 (chromodomain helicase DNA binding protein 8): ISO from ClinVar PMID:22495309
- Coasy (Coenzyme A synthase): ISO from ClinVar PMID:25741868
- Dock8 (dedicator of cytokinesis 8): ISO PMID:22534316
- Flg (filaggrin): ISO from CTD PMID:17417636
- Havcr2 (hepatitis A virus cellular receptor 2): ISO PMID:16159638
- Ifngr1 (interferon gamma receptor 1): ISO PMID:21458658 | resistance, ISO PMID:21458658
- Il13 (interleukin 13): ISO PMID:23815671
- Il18 (interleukin 18): ISO PMID:15806006
- Il4r (interleukin 4 receptor): ISO from CTD PMID:19759553 | susceptibility, ISO PMID:20002627
- Pcdh1 (protocadherin 1): ISO PMID:21929597
- Plau (plasminogen activator, urokinase): ISO PMID:19416247
- Ppp2r5d (protein phosphatase 2, regulatory subunit B', delta): ISO from ClinVar PMID:25741868
- Scn2a (sodium voltage-gated channel alpha subunit 2): ISO from ClinVar PMID:23020937
- Spink5 (serine peptidase inhibitor, Kazal type 5): ISO PMID:20085599
- Stat4 (signal transducer and activator of transcription 4): ISO PMID:22192168
- Stxbp1 (syntaxin binding protein 1): ISO from ClinVar PMID:24781210

Genes annotated directly: ISO from ClinVar (7):
- Setbp1 (SET binding protein 1)
- Csnk2a1 (casein kinase 2 alpha 1)
- Phip (PHIP subunit of CUL4-Ring ligase complex)
- Cacna1d (calcium voltage-gated channel subunit alpha1 D)
- Kcnd3 (potassium voltage-gated channel subfamily D member 3)
- Sptbn4 (spectrin, beta, non-erythrocytic 4)
- Srrm2 (serine/arginine repetitive matrix 2)

Shown not to apply (1):
- Il13 : no association, ISO PMID:18410415
